Organism: Homo sapiens
Source: ChEA3 tissue library, colon
Content: genes co-expressed with the factor in samples of this tissue

Co-expressed genes (300):
ZNF37BP, AP002962.1, XRCC2, TIGD1, FGF13, LCLAT1, METTL8, ERVW-1, EFCAB6, INTU, CFAP69, ADAM32, ZNF780A, TRAPPC3L, CYP46A1, CYB5R5, CCDC144A, SPATA6L, HTN1, UNC80, TEX9, AC008072.1, PUS7L, TCTN1, POU5F2,
ZNF562, SRD5A1, CLN5, KCNB1, FBXO15, FAM241A, TPH2, CCDC169, SPTLC3, NXNL2, GPR137C, CACNB4, CCDC30, KCNV1, PGBD2, GALR1, CFAP251, EPPIN, FAM227A, KLRD1, KIR3DX1, TMC2, CCDC122, RP11-453N18.1, TOGARAM2,
LDHAL6CP, CSMD3, OLA1P3, ZNF445, EFCAB3, ZNF471, ZSCAN30, ZC3H11D, MTRFR, ZNF480, ADAMTS16, SCD5, HTRA4, RP11-749H20.3, ATP5F1AP10, FAM228B, DYNAP, RBM28, TMEM213, RP11-169L17.3, SLFN12L, DDHD1, CTCFL, CFL1P1, CTD-2554C21.2,
ANKRD20A19P, SSTR2, AC000367.1, OPRM1, KYNU, PLEKHD1, ZDHHC15, AKR1B15, SLC1A6, CFAP92, RGSL1, AL023806.1, RP5-1000K24.2, POTEC, PCDHA4, SLC7A14, SHC4, STK33, RPAP2, HNRNPA1P54, ASPA, L2HGDH, TTC34, GTF2IP7, ZNF670-ZNF695,
RP11-484L7.2, CCDC144BP, SCRG1, FAM47E, RPS4XP5, MCF2L2, TTC7B, SULT1C5P, FRK, SFXN2, MIPOL1, ACBD7, PPP5D1P, IQCF3, KCNMB3, KIF6, CFAP221, GLIPR1L2, APOL4, ANKRD20A3P, TMPRSS11B, NTRK3, FBXW12, UNC13C, RP5-1063M23.3,
METTL6, FNTA, CCDC38, DRC8, PLA2G2C, ANKLE1, A2ML1, SCART1, HYDIN, ZNF382, PLEKHA5, ZNF493, DENND2C, PARP15, PLEKHA1, BEND6, ORC4, WHAMMP2, TCAF2, CRPPA, AP4S1, ST8SIA5, PKD1L2, MAGI2, LINC02898,
TPRXL, WHAMMP3, CACNA1A, GVQW1, CASP14, TEX35, CYP4F8, ZFP42, ZNHIT3, RP11-574M7.1, GADL1, WTIP, TPTE2P2, SLC22A25, TECRL, CCDC125, MYO16, TP63, RAD51D, CFAP74, KIAA2012, MGAT4C, RILPL1, ZKSCAN3, SEC14L6,
ZYG11A, ARHGAP28, ZNF365, EYS, NEGR1, SUCLG2P4, GLB1L3, NOPCHAP1, USP8, ZNF333, GRM1, PGBD4, RP11-646I6.3, NFX1, ASB3, KCNA7, DNAH11, FTO, AC004076.7, RP11-386I23.1, YWHAQP5, CAPS2, C2orf92, ZNF621, RP11-99A14.1,
ACOXL, CCL16, NANOG, TRMT9B, FAM186A, FAR2P1, BEST3, C8orf34, DBT, ZNF714, GCSAML, ZNF891, ZNF557, RP11-9J18.1, OR11A1, BSND, CEP126, SLITRK5, IGFL4, DELEC1, OR7D2, PRDM5, ZNF667, TMEM106B, MTO1,
RDH16, CHRM5, XKR5, ZNF542P, EFHC1, ZNF430, EIF4E, KAT7, FOXL2NB, PRDM14, KLF8, RP11-58E21.1, SHISA9, TPTE, PLA2G4D, SLC16A10, CTD-2206N4.4, WDPCP, EFCAB12, ANKRD18B, AC008132.13, PINLYP, MED28, ZNF527, INO80C,
MORC4, ZNF774, TNFRSF9, PATE4, AP003068.18, NPFFR1, NME7, PDE11A, SLC4A8, ASB18, ABCA9, ADGRD2, ZFP82, GRM6, RP11-307A17.2, ZNF225, C2orf81, CPN2, AVL9, DMC1, ZNF99, MYLK3, SV2C, RP11-678L1.1, SPEF2,
CEP89, APELA, NPAP1, RP11-455G16.1, TPTEP1, RP11-111M22.2, SCAND2P, CFAP107, AC063976.7, SAG, RPGRIP1L, RP11-402K9.1, FYB2, FAM151B, CCDC81, LPIN1, C12orf60, ZNF626, RP11-74M13.4, MACROD2, ZNF826P, TNR, S100PBP, RHD, NEK5

Transcription factor: ZNF37A (zinc finger protein 37A)
